Organism: Homo sapiens
Source: ChEA3 tissue library, liver
Content: genes co-expressed with the factor in samples of this tissue

Co-expressed genes (300):
RXRA, ATF5, C4A, ALDH4A1, TNS2, ITIH4, FAM20A, SLC9A8, RP5-966M1.6, PITPNM2, MLXIPL, ARHGEF10L, CLUH, SLC66A2, TFR2, LRP5, SHFL, SLC43A1, ABCC6, C1RL, HYAL1, PLIN4, MTSS2, PNKD, CRAT,
H6PD, LCN12, SELENOO, PC, OAF, AKT2, PLIN5, LPCAT3, SLC13A5, SLC35C1, ACACB, HPN, ATP2B2, PSD4, STEAP3, SERPINF2, C2, C4B, EXOC3L4, PHYKPL, ST6GAL1, PPP6R2, INHBE, EPN1, NGEF,
HNF4A, C1R, ZNF444, ITIH3, MAP3K11, CHRD, SLC2A4RG, SARDH, C1orf226, ZBTB7B, RP11-1259L22.2, TTC38, NADK, SHROOM1, CPN2, SLC38A10, MCCC2, SRPRA, NTN1, TMEM175, SLC16A13, RARA, FURIN, BCL3, RANBP10,
CASKIN2, SLC26A1, CTDSP1, NFIC, PLEKHA6, CYP4F3, GNAO1, SGK2, IQSEC1, PNPLA7, TST, LRP3, MBD6, C3, PLXNB1, OGFR, CEBPA, GPAM, SERPING1, ZNF512B, ESRRA, MGRN1, ASPG, ZFPM1, ABCA5,
RUSF1, GLYCTK, FPGS, PROC, AGXT, ECHDC2, RTKN, ABCG8, TTBK1, C4B_2, SHMT1, NHERF2, MOCS1, CBX7, NAGS, F7, ESRP2, TUT1, ARAF, FBRSL1, KLF15, TRIM26, ATG2A, CACNA1H, ZXDC,
LIMS2, AGFG2, RNF123, IVD, SLC22A7, TBC1D24, SH3BP2, ASGR2, MOCOS, GFOD2, SERPINA3, PARP3, GSDMD, TTC31, C2orf72, ITIH1, FAAP100, ACP2, CDHR5, LYNX1, SYVN1, STARD10, LDHD, SLC25A42, SLC45A3,
SLC2A10, IDH2, PRODH2, GGCX, TMPRSS6, LRRC75B, POLM, ITPK1, F12, NAGLU, CYP8B1, CRIPAK, PRR22, HJV, CFH, LRG1, TRIM66, DNAJC22, NR1H3, ENGASE, IGSF9, MGAT4B, TBC1D17, SYNPO, LRRC20,
DTX1, FBXW5, MAPRE3, TMPRSS9, TOMM40L, LTBR, AZGP1P1, C8orf82, DBH, SHPK, SLC25A22, CAMKK2, DECR2, ABHD14B, ABAT, SEPHS2, CNDP2, USF2, SLC17A9, DUS1L, THPO, C1S, BDH1, ACAD10, ASGR1,
VWA1, PDXP, BOK, GUCD1, CFB, SLC25A10, FLT4, WDR81, GCKR, RAB43, ABCG5, CREB3L3, RGS12, PARP10, PAN2, OPLAH, PHKA2, SFXN5, TYK2, F2, AKAP1, KNDC1, ZNF513, COQ8A, DHX58,
ADRA1B, MAT1A, HEXD, A1BG, SUOX, PTPN3, ADIPOR2, KLC4, GPRC5C, TNFRSF14, FHIP1B, COL18A1, ENOSF1, ACBD4, SHC2, RNPEPL1, TXNRD2, STARD8, ANKRD24, ADAMTS13, C3P1, CXXC5, GC, AGPAT3, RFNG,
TELO2, SHANK3, DPP9, TOLLIP, STAT6, EML3, RETSAT, ADHFE1, MTG2, SLC25A18, AFMID, TRPV1, LRRC3, ZNF784, TEF, D2HGDH, CIC, FBXW4, TSC2, CERS4, FGFRL1, NR1I2, MST1P2, GPT, ZIC1,
SYT7, CAPN15, GCGR, MYH14, GTPBP6, SCLY, ALPL, AGXT2, NLRX1, TXNDC11, CSAD, RFX1, GJB1, AC145212.2, LBP, FAM3A, SLC43A3, NLRP6, CYP27A1, CYP4F2, TMEM184A, CBS, ACSM2B, CYP2D6, JMJD7-PLA2G4B

Transcription factor: SREBF1 (sterol regulatory element binding transcription factor 1)
